Organism: Homo sapiens
Source: Harmonizome dataset GeneRIF Biological Term Annotations
Set type: biological term
Association: gene-biological term associations from literature-supported statements describing functions of genes
Measurement: association by literature curation

Genes (159):
ADIPOQ, AHR, AICDA, AKR1D1, ALOX12, ALOXE3, ANKK1, APEX1, AR, ARF1, ARF6, ARNT, ARX, ATAT1, BACE1, BDNF, BECN1, BIRC5, BMAL2, BRCA1, CASP3, CHRNA3, CHRNA5, CHRNB4, CLOCK,
CMA1, COL1A1, CSNK2A1, CSNK2A2, CSNK2B, CTSL, CYP2E1, DGKE, DNMT1, DNMT3A, DNMT3B, DPYSL5, DRD1, DRD2, DRD4, EIF4E, EIF4EBP1, EIF4EBP2, ERBB2, ERCC1, ERCC4, FN1, FTO, FUT2, GAB1,
GABRA4, GALM, GALNT1, GALNT10, GALNT2, GH1, GJA1, GMFG, GNB3, GRK2, GZMH, HBB, HINT1, HLA-E, HSD17B2, HSPA8, HTN1, HTR2A, HTRA2, IGF1R, IGH, IKBKG, IRF4, ISG20, KLK14,
KLK4, KLK6, LEP, LEPR, LILRA3, MAOA, MAPRE1, MC4R, MDM2, MIR124-1, MMP7, MYC, NAT1, NAT2, NEDD8, NHERF1, NUMA1, OTUD7B, OXT, PAK4, PDCD6IP, PDE12, PDIA3, PDYN, PELI1,
PELI3, PER1, PER2, PER3, PIAS3, PIK3CA, PILRA, PKD2L1, PLA2G2A, PLK1, POT1, PPM1D, PRC1, PRNP, PTBP1, QPCT, RAB27A, RAD51, RGS7, RGS9, RORA, RORC, RUNX1, S1PR4, SEC24C,
SET, SIRT2, SLC25A13, SLCO1C1, SMC1A, STAT1, STK26, STS, STUB1, TAAR1, TACR1, TAS2R38, TAS2R4, TERF2, TERF2IP, THRA, THRB, TNFRSF10B, TNFSF10, TOP2A, TOP2B, TP53, TPH2, TRPA1, TTK,
UBA3, UGT1A3, UGT1A4, UGT2B10, UNC13A, USP28, XDH, YWHAG, ZMIZ2

Gene list: preference
